microRNA set: positive regulation of maintenance of meiotic sister chromatid cohesion, centromeric (GO:2000711)
Species: Mus musculus
Database: miEAA, GO Annotations indirect mature

microRNAs (13):
- mmu-miR-1192
- mmu-miR-122-5p
- mmu-miR-3961
- mmu-miR-24-3p
- mmu-miR-139-5p
- mmu-miR-3475-3p
- mmu-miR-546
- mmu-miR-743b-5p
- mmu-miR-3106-5p
- mmu-miR-3089-5p
- mmu-miR-5133
- mmu-miR-495-3p
- mmu-miR-5114
